GO term: proteasomal ubiquitin-independent protein catabolic process
Species: Rattus norvegicus
Database: Gene Ontology annotations
Description: The chemical reactions and pathways resulting in the breakdown of a protein or peptide by hydrolysis of its peptide bonds that is mediated by the proteasome but do not involve ubiquitin.
Identifier: GO:0010499
Parent terms: is a proteasomal protein catabolic process
Aspect: biological process
Evidence codes: IBA biological aspect of ancestor; IEA electronic annotation; ISO sequence orthology; ISS sequence or structural similarity

Genes annotated directly (4):
- Enc1 (ectodermal-neural cortex 1): involved in, IBA; IEA; ISO
- Midn (midnolin): involved in, ISO
- Nfe2l2 (NFE2 like bZIP transcription factor 2): involved in, ISS; IEA; ISO
- Psme4 (proteasome activator subunit 4): involved in, IBA; ISO
